Set: PTENP1-AS
Species: Homo sapiens
Database: Enrichr library lncHUB lncRNA Co-Expression
Set type: genes whose expression correlates most with the named gene across public RNA-seq samples
Resource: https://amp.pharm.mssm.edu/lnchub/

Genes (100):
- ACYP2 (acylphosphatase 2)
- ADGRA1 (adhesion G protein-coupled receptor A1)
- ADGRB3 (adhesion G protein-coupled receptor B3)
- ARHGEF26 (Rho guanine nucleotide exchange factor 26)
- ARHGEF9 (Cdc42 guanine nucleotide exchange factor 9)
- ASTN1 (astrotactin 1)
- ASTN2 (astrotactin 2)
- ATCAY (ATCAY kinesin light chain interacting caytaxin)
- ATL1 (atlastin GTPase 1)
- ATP6V0E2 (ATPase H+ transporting V0 subunit e2)
- B3GAT1 (beta-1,3-glucuronyltransferase 1)
- B4GAT1 (beta-1,4-glucuronyltransferase 1)
- BEX1 (brain expressed X-linked 1)
- C14orf132 (chromosome 14 open reading frame 132)
- CADM2 (cell adhesion molecule 2)
- CCDC136 (coiled-coil domain containing 136)
- CHRM1 (cholinergic receptor muscarinic 1)
- CLASP2 (cytoplasmic linker associated protein 2)
- CLIP3 (CAP-Gly domain containing linker protein 3)
- CNTN1 (contactin 1)
- CPE (carboxypeptidase E)
- CPT1C (carnitine palmitoyltransferase 1C)
- CRMP1 (collapsin response mediator protein 1)
- DMRTC1B (DMRT like family C1B)
- DNAJC18 (DnaJ heat shock protein family (Hsp40) member C18)
- DNER (delta/notch like EGF repeat containing)
- DPP6 (dipeptidyl peptidase like 6)
- DUSP26 (dual specificity phosphatase 26)
- ELAVL4 (ELAV like RNA binding protein 4)
- EML5 (EMAP like 5)
- FAM13C (family with sequence similarity 13 member C)
- FAM171B (family with sequence similarity 171 member B)
- FBLL1 (fibrillarin like rRNA 2'-O-methyltransferase 1)
- GABARAPL2 (GABA type A receptor associated protein like 2)
- GARNL3 (GTPase activating Rap/RanGAP domain like 3)
- GDI1 (GDP dissociation inhibitor 1)
- GNAO1 (G protein subunit alpha o1)
- GNG4 (G protein subunit gamma 4)
- GPR158 (G protein-coupled receptor 158)
- GPR162 (G protein-coupled receptor 162)
- ICA1L (islet cell autoantigen 1 like)
- IGSF21 (immunoglobin superfamily member 21)
- JAKMIP2 (janus kinase and microtubule interacting protein 2)
- JPH4 (junctophilin 4)
- KCNB1 (potassium voltage-gated channel subfamily B member 1)
- KCNN2 (potassium calcium-activated channel subfamily N member 2)
- KCNQ2 (potassium voltage-gated channel subfamily Q member 2)
- KIF1A (kinesin family member 1A)
- KIF5C (kinesin family member 5C)
- LASP1NB (LASP1 neighbor)
- LRRC4B (leucine rich repeat containing 4B)
- LSAMP (limbic system associated membrane protein)
- MAP6 (microtubule associated protein 6)
- MAPK8IP1 (mitogen-activated protein kinase 8 interacting protein 1)
- MLLT11 (MLLT11 transcription factor 7 cofactor)
- MORN4 (MORN repeat containing 4)
- NALCN (sodium leak channel, non-selective)
- NALF1 (NALCN channel auxiliary factor 1)
- NAP1L2 (nucleosome assembly protein 1 like 2)
- NAP1L3 (nucleosome assembly protein 1 like 3)
- NAP1L5 (nucleosome assembly protein 1 like 5)
- NCAM1 (neural cell adhesion molecule 1)
- NDRG3 (NDRG family member 3)
- NDRG4 (NDRG family member 4)
- NEXMIF (neurite extension and migration factor)
- NSG2 (neuronal vesicle trafficking associated 2)
- NUDT11 (nudix hydrolase 11)
- NYAP1 (neuronal tyrosine phosphorylated phosphoinositide-3-kinase adaptor 1)
- PHF21B (PHD finger protein 21B)
- PLPPR2 (phospholipid phosphatase related 2)
- PNMA1 (PNMA family member 1)
- POU6F1 (POU class 6 homeobox 1)
- PPM1E (protein phosphatase, Mg2+/Mn2+ dependent 1E)
- PTPRN2 (protein tyrosine phosphatase receptor type N2)
- RAB39B (RAB39B, member RAS oncogene family)
- REEP2 (receptor accessory protein 2)
- RIPPLY2 (ripply transcriptional repressor 2)
- RUFY3 (RUN and FYVE domain containing 3)
- RUNDC3A (RUN domain containing 3A)
- RWDD2A (RWD domain containing 2A)
- SCAMP5 (secretory carrier membrane protein 5)
- SEC22C (SEC22 homolog C, vesicle trafficking protein)
- SERP2 (stress associated endoplasmic reticulum protein family member 2)
- SLC22A17 (solute carrier family 22 member 17)
- SLC8A3 (solute carrier family 8 member A3)
- ST8SIA3 (ST8 alpha-N-acetyl-neuraminide alpha-2,8-sialyltransferase 3)
- SV2A (synaptic vesicle glycoprotein 2A)
- TCEAL2 (transcription elongation factor A like 2)
- TCEAL5 (transcription elongation factor A like 5)
- TCEAL7 (transcription elongation factor A like 7)
- TERF2IP (TERF2 interacting protein)
- TMEM121B (transmembrane protein 121B)
- TMEM35A (transmembrane protein 35A)
- TSPYL4 (TSPY like 4)
- TUB (TUB bipartite transcription factor)
- TXNDC16 (thioredoxin domain containing 16)
- UNC79 (unc-79 subunit of NALCN channel complex)
- UNC80 (unc-80 subunit of NALCN channel complex)
- VPS26B (VPS26 retromer complex component B)
- ZNF25 (zinc finger protein 25)
